Organism: Homo sapiens
Source: Harmonizome dataset DisGeNET Gene-Disease Associations
Set type: disease
Association: gene-disease associations curated from genetic association studies
Measurement: genetic association by data aggregation from genome-wide association and other genetic association studies

Genes (216):
MRGPRX3, MIA, CYP19A1, USP5, GAD2, OPRK1, CNR1, SMR3B, CCL2, SEMA4A, CD274, AIMP2, MRGPRX1, NPS, MMP9, TLR2, MSH6, CORO7, EDN1, PMS2, GPT, TRPM8, IL1B, TLR4, HCN1,
LGR6, NPFF, WAS, GPX3, IL33, CRP, RNF34, AGTR2, TREM2, AVP, MAPK1, P2RX4, NTS, GLRA1, GRIN2A, PLCB4, GPR42, ABCB1, EDA, GPX1, OPRPN, TGFBR2, P2RX7, FLVCR1, SLC22A1,
QRFP, AVPR1A, COX5A, MLH1, CNR2, OPN1MW, CXCR5, MDH2, GPR55, FAN1, KIT, MSH2, VWF, LPAR3, CTSS, USO1, P2RX3, MAPK14, EDNRA, NKTR, IL10, PTGS2, TNF, SSTR4, CHRNA4,
TET1, GPR151, ATAT1, DESI1, EDNRB, CXCL13, FABP5, IL4, CCK, MRGPRX4, MT-CO2, ARSA, CALCA, KRAS, NR3C1, PPIG, TNFSF11, SLC35G1, TCF21, AIF1, SLC2A1, GCH1, KCNJ6, FLNB, NPVF,
SLC1A2, PNOC, ADCYAP1, BID, CYP3A4, TAT, OPRM1, POLDIP2, GPR139, ADRA2B, GRM8, MLH3, BMPR1A, COMMD3, UGT2B7, ADORA1, LOC105371045, CRK, LPAR2, CTRL, CPOX, GGTA1, CYP2D6, TAC1, SIGMAR1,
PPP1R2C, NGF, CCL7, AVPR1B, GRM2, NPY, CA8, MGLL, PRKCE, GRK2, ARRB2, CYP2B6, RAB3D, VEGFA, CYP3A5, REST, CCL1, IL2, CYP2C9, ADRA1A, OXER1, TRPV2, CSF3, MZB1, HCRT,
MAP6, MME, DRD2, RGS9, SST, NOX1, KCNIP3, PCSK5, NOL3, MLKL, PENK, CACNA1B, PPARA, TRPV1, COX8A, EPCAM, MAPK3, PIK3CA, CXCR6, OPRD1, SPNS1, RPS20, ASIC3, EPHB2, CHRNA6,
BRS3, ERAS, CFP, IL1A, CAT, GPRC6A, PMS1, OPN1MW2, SLC67A1, TBCA, FZD4, ROM1, ACKR3, F5, CRH, AP1B1, TYROBP, SLC6A5, NXF1, COMT, GRAP2, MC1R, TYRP1, OPRL1, POU2F1,
LOC101060233, GMDS, RNF19A, TBPL1, IL6, AHSA1, MLN, SOD1, DBP, FAAH, IL1RN, OXTR, SEC14L2, CYP2D7, NARS1, POMC

Gene list: Agnosia
A communication disorder that is a loss of ability to recognize objects, persons, sounds, shapes, or smells while the specific sense is not defective nor is there any significant memory loss. (Human Disease Ontology, DOID_4090)
Link: https://www.disgenet.org/browser/0/1/0/C0563625
